Organism: Homo sapiens
Source: Harmonizome dataset Sanger Dependency Map Cancer Cell Line Proteomics
Set type: cell line
Association: gene-cell line associations by differential expression of genes across cell lines
Measurement: protein expression by mass spectrometry

Higher abundance (100):
- MTAP (methylthioadenosine phosphorylase)
- ENO3 (enolase 3)
- PGK2 (phosphoglycerate kinase 2)
- RNASEH2C (ribonuclease H2 subunit C)
- GGA2 (golgi associated, gamma adaptin ear containing, ARF binding protein 2)
- DNAJC2 (DnaJ heat shock protein family (Hsp40) member C2)
- ARGLU1 (arginine and glutamate rich 1)
- ELF1 (E74 like ETS transcription factor 1)
- OTUD6B (OTU deubiquitinase 6B)
- PSME2 (proteasome activator subunit 2)
- PHYH (phytanoyl-CoA 2-hydroxylase)
- DESI1 (desumoylating isopeptidase 1)
- PPIH (peptidylprolyl isomerase H)
- IFI16 (interferon gamma inducible protein 16)
- NIBAN2 (niban apoptosis regulator 2)
- LRRC40 (leucine rich repeat containing 40)
- RIN1 (Ras and Rab interactor 1)
- CDKN2C (cyclin dependent kinase inhibitor 2C)
- METAP2 (methionyl aminopeptidase 2)
- RNASEH2A (ribonuclease H2 subunit A)
- NOB1 (NIN1 (RPN12) binding protein 1 homolog)
- RBM26 (RNA binding motif protein 26)
- LTV1 (LTV1 ribosome biogenesis factor)
- ANP32E (acidic nuclear phosphoprotein 32 family member E)
- LRRC47 (leucine rich repeat containing 47)
- CAMK2D (calcium/calmodulin dependent protein kinase II delta)
- FAM107B (family with sequence similarity 107 member B)
- RUVBL1 (RuvB like AAA ATPase 1)
- CSK (C-terminal Src kinase)
- TSLIG1 (tRNA splicing ligase complex subunit 1)
- PPIL3 (peptidylprolyl isomerase like 3)
- PI4KA (phosphatidylinositol 4-kinase alpha)
- ZFAND6 (zinc finger AN1-type containing 6)
- PPAT (phosphoribosyl pyrophosphate amidotransferase)
- PEX19 (peroxisomal biogenesis factor 19)
- RCSD1 (RCSD domain containing 1)
- GRAMD1A (GRAM domain containing 1A)
- PDCD4 (programmed cell death 4)
- ENOPH1 (enolase-phosphatase 1)
- SNU13 (small nuclear ribonucleoprotein 13)
- SNRPF (small nuclear ribonucleoprotein polypeptide F)
- GINS3 (GINS complex subunit 3)
- MED30 (mediator complex subunit 30)
- DNMBP (dynamin binding protein)
- FILIP1 (filamin A interacting protein 1)
- BYSL (bystin like)
- RAVER1 (ribonucleoprotein, PTB binding 1)
- LGALS2 (galectin 2)
- TERF2IP (TERF2 interacting protein)
- ARHGEF7 (Rho guanine nucleotide exchange factor 7)
- DDI2 (DDI proteasomal shuttling factor 2)
- LSM7 (LSM7 homolog, U6 small nuclear RNA and mRNA degradation associated)
- GEMIN8 (gem nuclear organelle associated protein 8)
- PAICS (phosphoribosylaminoimidazole carboxylase and phosphoribosylaminoimidazolesuccinocarboxamide synthase)
- IGF2BP3 (insulin like growth factor 2 mRNA binding protein 3)
- PTER (phosphotriesterase related)
- DBNL (drebrin like)
- COQ6 (coenzyme Q6, monooxygenase)
- CMSS1 (cms1 ribosomal small subunit homolog)
- SRM (spermidine synthase)
- PUS7 (pseudouridine synthase 7)
- SEPHS1 (selenophosphate synthetase 1)
- TPD52 (tumor protein D52)
- WASF2 (WASP family member 2)
- ENO2 (enolase 2)
- POLD3 (DNA polymerase delta 3, accessory subunit)
- DIS3 (DIS3 exosome endoribonuclease and 3'-5' exoribonuclease)
- SRRM1 (serine and arginine repetitive matrix 1)
- TPP2 (tripeptidyl peptidase 2)
- EIF3J (eukaryotic translation initiation factor 3 subunit J)
- SH3BGRL (SH3 domain binding glutamate rich protein like)
- ATG3 (autophagy related 3)
- TRAPPC8 (trafficking protein particle complex subunit 8)
- SUGT1 (SGT1 assembly cochaperone of MIS12 kinetochore complex)
- CSNK2B (casein kinase 2 beta)
- DCK (deoxycytidine kinase)
- DNAAF5 (dynein axonemal assembly factor 5)
- LIPH (lipase H)
- GMPR2 (guanosine monophosphate reductase 2)
- UCHL3 (ubiquitin C-terminal hydrolase L3)
- AK6 (adenylate kinase 6)
- GSPT2 (G1 to S phase transition 2)
- TTC1 (tetratricopeptide repeat domain 1)
- LAP3 (leucine aminopeptidase 3)
- DCTN6 (dynactin subunit 6)
- FKBP5 (FKBP prolyl isomerase 5)
- NECAP2 (NECAP endocytosis associated 2)
- RNF141 (ring finger protein 141)
- TXNL1 (thioredoxin like 1)
- WDR77 (WD repeat domain 77)
- LZIC (leucine zipper and CTNNBIP1 domain containing)
- IMPDH1 (inosine monophosphate dehydrogenase 1)
- DUT (deoxyuridine triphosphatase)
- ANP32A (acidic nuclear phosphoprotein 32 family member A)
- PM20D2 (peptidase M20 domain containing 2)
- ATXN10 (ataxin 10)
- CDV3 (CDV3 homolog)
- IPO5 (importin 5)
- INVS (inversin)
- HIP1R (huntingtin interacting protein 1 related)

Lower abundance (99):
- AACS (acetoacetyl-CoA synthetase)
- ABCB10 (ATP binding cassette subfamily B member 10)
- ADD2 (adducin 2)
- ANO1 (anoctamin 1)
- APC2 (APC regulator of Wnt signaling pathway 2)
- ARL6IP1 (ARL6 interacting reticulophagy regulator 1)
- ATP1B1 (ATPase Na+/K+ transporting subunit beta 1)
- ATP2C1 (ATPase secretory pathway Ca2+ transporting 1)
- ATP4A (ATPase H+/K+ transporting subunit alpha)
- ATP6V1F (ATPase H+ transporting V1 subunit F)
- BET1L (Bet1 golgi vesicular membrane trafficking protein like)
- CAPN7 (calpain 7)
- CCDC51 (coiled-coil domain containing 51)
- CDH1 (cadherin 1)
- CDKL5 (cyclin dependent kinase like 5)
- CENPB (centromere protein B)
- CHID1 (chitinase domain containing 1)
- CIC (capicua transcriptional repressor)
- COL5A1 (collagen type V alpha 1 chain)
- CPNE3 (copine 3)
- CPOX (coproporphyrinogen oxidase)
- DAD1 (defender against cell death 1)
- DHRS11 (dehydrogenase/reductase 11)
- DHRS7 (dehydrogenase/reductase 7)
- DLST (dihydrolipoamide S-succinyltransferase)
- DNAJB12 (DnaJ heat shock protein family (Hsp40) member B12)
- DNAJB2 (DnaJ heat shock protein family (Hsp40) member B2)
- DNHD1 (dynein heavy chain domain 1)
- ECSIT (ECSIT signaling integrator)
- EMC6 (ER membrane protein complex subunit 6)
- ERMP1 (endoplasmic reticulum metallopeptidase 1)
- ETHE1 (ETHE1 persulfide dioxygenase)
- EXOG (exo/endonuclease G)
- FNTB (farnesyltransferase, CAAX box, subunit beta)
- GBA1 (glucosylceramidase beta 1)
- GLB1 (galactosidase beta 1)
- GOLGA1 (golgin A1)
- GOLGB1 (golgin B1)
- HK1 (hexokinase 1)
- HMGN4 (high mobility group nucleosomal binding domain 4)
- HSD17B12 (hydroxysteroid 17-beta dehydrogenase 12)
- INTS1 (integrator complex subunit 1)
- ISCA1 (iron-sulfur cluster assembly 1)
- KIF18B (kinesin family member 18B)
- KRT77 (keratin 77)
- KTN1 (kinectin 1)
- LARS2 (leucyl-tRNA synthetase 2, mitochondrial)
- LMF2 (lipase maturation factor 2)
- LMNA (lamin A/C)
- LOC105375357
- MAN2C1 (mannosidase alpha class 2C member 1)
- MGLL (monoglyceride lipase)
- MGST1 (microsomal glutathione S-transferase 1)
- MINPP1 (multiple inositol-polyphosphate phosphatase 1)
- MRPL34 (mitochondrial ribosomal protein L34)
- MRPS15 (mitochondrial ribosomal protein S15)
- MRPS9 (mitochondrial ribosomal protein S9)
- NEDD4L (NEDD4 like E3 ubiquitin protein ligase)
- NPC1 (NPC intracellular cholesterol transporter 1)
- NT5C3B (5'-nucleotidase, cytosolic IIIB)
- NUCB1 (nucleobindin 1)
- NUMB (NUMB endocytic adaptor protein)
- OSTC (oligosaccharyltransferase complex non-catalytic subunit)
- PAIP2 (poly(A) binding protein interacting protein 2)
- PDLIM2 (PDZ and LIM domain 2)
- PLCB3 (phospholipase C beta 3)
- PLEKHM1 (pleckstrin homology and RUN domain containing M1)
- PLOD1 (procollagen-lysine,2-oxoglutarate 5-dioxygenase 1)
- PMM1 (phosphomannomutase 1)
- PRKAG1 (protein kinase AMP-activated non-catalytic subunit gamma 1)
- PRKAR2A (protein kinase cAMP-dependent type II regulatory subunit alpha)
- PRKCA (protein kinase C alpha)
- PTPN12 (protein tyrosine phosphatase non-receptor type 12)
- RAB11B (RAB11B, member RAS oncogene family)
- RAB11FIP1 (RAB11 family interacting protein 1)
- RAB24 (RAB24, member RAS oncogene family)
- RAB2B (RAB2B, member RAS oncogene family)
- RABAC1 (Rab acceptor 1)
- RBBP5 (RB binding protein 5, histone lysine methyltransferase complex subunit)
- SACM1L (SAC1 like phosphatidylinositide phosphatase)
- SCARB2 (scavenger receptor class B member 2)
- SEC11A (SEC11 homolog A, signal peptidase complex subunit)
- SLC25A10 (solute carrier family 25 member 10)
- SLC25A22 (solute carrier family 25 member 22)
- SLC27A4 (solute carrier family 27 member 4)
- SLC30A1 (solute carrier family 30 member 1)
- SLC44A1 (solute carrier family 44 member 1)
- SPATA20 (spermatogenesis associated 20)
- SPRYD7 (SPRY domain containing 7)
- TECR (trans-2,3-enoyl-CoA reductase)
- TMEM11 (transmembrane protein 11)
- TMEM33 (transmembrane protein 33)
- TMEM9 (transmembrane protein 9)
- TRUB2 (TruB pseudouridine synthase family member 2)
- UFSP2 (UFM1 specific peptidase 2)
- VEZF1 (vascular endothelial zinc finger 1)
- WRAP73 (WD repeat containing, antisense to TP73)
- ZNF229 (zinc finger protein 229)
- ZYX (zyxin)

Set: NAMALWA
Link: https://cellmodelpassports.sanger.ac.uk/passports/SIDM00641
